GO0044267 cellular protein metabolic process
Homo sapiens, miEAA, miRWalk GO mature

microRNAs (221):
hsa-miR-214-3p, hsa-miR-98-5p, hsa-miR-93-3p, hsa-miR-320a-3p, hsa-let-7g-5p, hsa-miR-1247-5p, hsa-let-7c-5p, hsa-miR-3619-5p, hsa-miR-130b-5p, hsa-miR-132-3p, hsa-miR-210-3p, hsa-miR-503-5p, hsa-miR-182-5p, hsa-miR-23a-3p, hsa-miR-193b-3p, hsa-miR-182-3p, hsa-miR-324-3p, hsa-miR-423-5p, hsa-miR-589-3p, hsa-miR-1915-5p, hsa-miR-1909-5p, hsa-let-7a-5p, hsa-miR-99b-3p, hsa-miR-148a-3p, hsa-miR-3157-5p,
hsa-miR-15b-5p, hsa-miR-33a-5p, hsa-miR-576-5p, hsa-miR-769-3p, hsa-miR-1296-5p, hsa-miR-3605-3p, hsa-miR-107, hsa-miR-185-5p, hsa-miR-20a-3p, hsa-miR-3188, hsa-miR-93-5p, hsa-miR-339-3p, hsa-miR-346, hsa-let-7f-5p, hsa-miR-378c, hsa-miR-139-5p, hsa-miR-26a-5p, hsa-miR-1228-3p, hsa-miR-3615, hsa-miR-125b-5p, hsa-miR-1260b, hsa-miR-378a-5p, hsa-miR-877-5p, hsa-miR-218-5p, hsa-miR-25-3p,
hsa-miR-1307-3p, hsa-miR-101-3p, hsa-miR-328-3p, hsa-miR-196a-5p, hsa-miR-130b-3p, hsa-miR-22-5p, hsa-miR-96-5p, hsa-miR-365a-3p, hsa-miR-124-3p, hsa-miR-940, hsa-miR-374b-5p, hsa-let-7e, hsa-miR-22-3p, hsa-miR-454-3p, hsa-miR-326, hsa-miR-1-3p, hsa-miR-644a, hsa-miR-484, hsa-miR-324-5p, hsa-let-7i-5p, hsa-miR-31-5p, hsa-miR-30c-5p, hsa-miR-186-5p, hsa-miR-7-5p, hsa-miR-769-5p,
hsa-miR-20b-5p, hsa-miR-142-3p, hsa-miR-744-5p, hsa-miR-1914-5p, hsa-miR-20a-5p, hsa-miR-590-3p, hsa-let-7g, hsa-miR-935, hsa-miR-1180-3p, hsa-miR-1226-3p, hsa-miR-941, hsa-miR-197-3p, hsa-miR-877-3p, hsa-miR-215-5p, hsa-miR-9-5p, hsa-let-7d-5p, hsa-miR-1227-3p, hsa-miR-505-3p, hsa-miR-29c-3p, hsa-miR-34a-5p, hsa-miR-331-3p, hsa-miR-345-5p, hsa-miR-361-5p, hsa-miR-425-5p, hsa-let-7c,
hsa-miR-3663-3p, hsa-miR-760, hsa-miR-301a-3p, hsa-miR-455-3p, hsa-let-7e-5p, hsa-let-7b-5p, hsa-miR-30a-3p, hsa-miR-129-5p, hsa-miR-181d-5p, hsa-miR-92b-3p, hsa-miR-342-3p, hsa-miR-224-5p, hsa-miR-363-3p, hsa-miR-191-5p, hsa-miR-21-5p, hsa-miR-141-3p, hsa-miR-23b-3p, hsa-miR-196a-3p, hsa-miR-92a-1-5p, hsa-miR-3943, hsa-miR-1250-5p, hsa-miR-615-3p, hsa-miR-636, hsa-miR-497-5p, hsa-miR-151a-5p,
hsa-miR-505-5p, hsa-miR-3200-3p, hsa-miR-1303, hsa-miR-1301-3p, hsa-miR-10b-5p, hsa-miR-30a-5p, hsa-miR-25-5p, hsa-miR-320b, hsa-miR-3934-5p, hsa-miR-361-3p, hsa-miR-29a-3p, hsa-miR-195-5p, hsa-miR-27a-3p, hsa-miR-30c-1-3p, hsa-miR-145-5p, hsa-miR-24-3p, hsa-miR-671-5p, hsa-miR-183-5p, hsa-miR-320c, hsa-miR-32-5p, hsa-miR-149-5p, hsa-miR-340-5p, hsa-miR-502-3p, hsa-miR-99a-5p, hsa-miR-3177-3p,
hsa-miR-17-3p, hsa-miR-221-3p, hsa-miR-1237-3p, hsa-miR-423-3p, hsa-miR-200c-3p, hsa-miR-193a-5p, hsa-miR-192-5p, hsa-miR-140-3p, hsa-miR-103a-3p, hsa-miR-196b-3p, hsa-miR-155-5p, hsa-miR-181a-5p, hsa-miR-100-5p, hsa-miR-340-3p, hsa-miR-15a-5p, hsa-miR-296-3p, hsa-miR-375-3p, hsa-miR-33b-5p, hsa-miR-29b-3p, hsa-miR-125a-5p, hsa-miR-151a-3p, hsa-miR-106b-3p, hsa-miR-99b-5p, hsa-miR-330-5p, hsa-miR-19b-3p,
hsa-miR-339-5p, hsa-miR-1295a, hsa-miR-30e-5p, hsa-miR-642a-5p, hsa-miR-27b-3p, hsa-miR-181b-5p, hsa-miR-501-5p, hsa-miR-504-5p, hsa-miR-330-3p, hsa-miR-421, hsa-miR-148b-3p, hsa-miR-422a, hsa-miR-17-5p, hsa-miR-122-5p, hsa-miR-222-3p, hsa-miR-26b-5p, hsa-miR-92a-3p, hsa-miR-4326, hsa-let-7d, hsa-miR-16-5p, hsa-miR-532-3p, hsa-miR-342-5p, hsa-miR-652-3p, hsa-miR-30d-5p, hsa-miR-204-5p,
hsa-miR-335-5p, hsa-miR-766-3p, hsa-miR-30b-5p, hsa-miR-3176, hsa-miR-1229-3p, hsa-miR-18a-3p, hsa-miR-106b-5p, hsa-miR-605-5p, hsa-miR-221-5p, hsa-miR-133a-3p, hsa-miR-18b-5p, hsa-miR-30e-3p, hsa-miR-128-3p, hsa-let-7i, hsa-miR-378a-3p, hsa-miR-193b-5p, hsa-miR-598-3p, hsa-miR-23b-5p, hsa-miR-18a-5p, hsa-miR-150-5p, hsa-miR-10a-5p
